Caries (Morphologic Abnormality)
Homo sapiens, Harmonizome dataset DisGeNET Gene-Disease Associations

Link: https://www.disgenet.org/browser/0/1/0/C0333519
Set type: disease
Association: gene-disease associations curated from genetic association studies
Measurement: genetic association by data aggregation from genome-wide association and other genetic association studies

Genes (102):
- PDZK1IP1 (PDZK1 interacting protein 1)
- DNMT1 (DNA methyltransferase 1)
- CD69 (CD69 molecule)
- MUC5B (mucin 5B, oligomeric mucus/gel-forming)
- SLC25A20 (solute carrier family 25 member 20)
- ADHFE1 (alcohol dehydrogenase iron containing 1)
- TAS2R38 (taste 2 receptor member 38)
- CA6 (carbonic anhydrase 6)
- CALR (calreticulin)
- TIMP2 (TIMP metallopeptidase inhibitor 2)
- PRH2 (proline rich protein HaeIII subfamily 2)
- PPRC1 (PPARG related coactivator 1)
- SPP1 (secreted phosphoprotein 1)
- MSN (moesin)
- SMIM10L2A (small integral membrane protein 10 like 2A)
- CAST (calpastatin)
- KRT75 (keratin 75)
- MUC7 (mucin 7, secreted)
- IL4 (interleukin 4)
- DSPP (dentin sialophosphoprotein)
- MMP13 (matrix metallopeptidase 13)
- ENAM (enamelin)
- CELF4 (CUGBP Elav-like family member 4)
- PRH1 (proline rich protein HaeIII subfamily 1)
- IL10 (interleukin 10)
- F8 (coagulation factor VIII)
- BCOR (BCL6 corepressor)
- S100B (S100 calcium binding protein B)
- FOXO3 (forkhead box O3)
- ITGAL (integrin subunit alpha L)
- LUM (lumican)
- SRSF10 (serine and arginine rich splicing factor 10)
- S100A1 (S100 calcium binding protein A1)
- IL32 (interleukin 32)
- TAS1R2 (taste 1 receptor member 2)
- SERPINF2 (serpin family F member 2)
- MMP9 (matrix metallopeptidase 9)
- ADM (adrenomedullin)
- MMP2 (matrix metallopeptidase 2)
- SLC2A2 (solute carrier family 2 member 2)
- DLX3 (distal-less homeobox 3)
- AMBN (ameloblastin)
- LRWD1 (leucine rich repeats and WD repeat domain containing 1)
- DEFB1 (defensin beta 1)
- BMP4 (bone morphogenetic protein 4)
- CSE1L (chromosome segregation 1 like)
- ESRRB (estrogen related receptor beta)
- RUNX2 (RUNX family transcription factor 2)
- GFAP (glial fibrillary acidic protein)
- BCAR1 (BCAR1 scaffold protein, Cas family member)
- CTNND1 (catenin delta 1)
- CXCR1 (C-X-C motif chemokine receptor 1)
- GHR (growth hormone receptor)
- TAC1 (tachykinin precursor 1)
- IL1B (interleukin 1 beta)
- CXCL10 (C-X-C motif chemokine ligand 10)
- MMP3 (matrix metallopeptidase 3)
- KLK4 (kallikrein related peptidase 4)
- CYLD (CYLD lysine 63 deubiquitinase)
- CALCR (calcitonin receptor)
- BMP2 (bone morphogenetic protein 2)
- KPNA4 (karyopherin subunit alpha 4)
- MBL2 (mannose binding lectin 2)
- SQSTM1 (sequestosome 1)
- TNF (tumor necrosis factor)
- CCL28 (C-C motif chemokine ligand 28)
- MUC19 (mucin 19, oligomeric (gene/pseudogene))
- BMP7 (bone morphogenetic protein 7)
- GLUL (glutamate-ammonia ligase)
- ARTN (artemin)
- BPIFA1 (BPI fold containing family A member 1)
- ACTN2 (actinin alpha 2)
- GH1 (growth hormone 1)
- SLC2A4 (solute carrier family 2 member 4)
- SLC25A32 (solute carrier family 25 member 32)
- CRP (C-reactive protein)
- AQP5 (aquaporin 5)
- BTF3 (basic transcription factor 3)
- GALK2 (galactokinase 2)
- BCORL1 (BCL6 corepressor like 1)
- INHBA (inhibin subunit beta A)
- LTF (lactotransferrin)
- CA2 (carbonic anhydrase 2)
- ACE (angiotensin I converting enzyme)
- NHS (NHS actin remodeling regulator)
- PIGA (phosphatidylinositol glycan anchor biosynthesis class A)
- DCD (dermcidin)
- ESR1 (estrogen receptor 1)
- SLC6A8 (solute carrier family 6 member 8)
- CDC14A (cell division cycle 14A)
- PIF1 (PIF1 5'-to-3' DNA helicase)
- CAMP (cathelicidin antimicrobial peptide)
- CD14 (CD14 molecule)
- FCN2 (ficolin 2)
- AGRP (agouti related neuropeptide)
- DMP1 (dentin matrix acidic phosphoprotein 1)
- CD5L (CD5 molecule like)
- MMP20 (matrix metallopeptidase 20)
- CXCR2 (C-X-C motif chemokine receptor 2)
- TAS1R3 (taste 1 receptor member 3)
- C4BPA (complement component 4 binding protein alpha)
- SMIM10L2B (small integral membrane protein 10 like 2B)
